Organism: Homo sapiens
Source: Harmonizome dataset COSMIC Cell Line Gene Mutation Profiles
Set type: cell line
Association: gene-cell line associations by mutation of gene in cell line
Measurement: gene mutation by data aggregation

Genes (550):
OLFML2B FAM131C KRT24 NCOR2 OR5B2 KCNS3 COL1A2 PI4K2A GPRC6A GUCY2F SLC38A2 SSX9P PTCH2 CELSR3 CHD1L PKHD1L1 NBPF4 RAPSN PRAMEF2 HAL TRIM28 RFLNA FAM47C PSMA3 DRC7
FCGBP KCNS2 DNAJC22 PPFIBP1 PSAP DUSP13B CIT CYP2R1 DDX60L ABCA6 CTU1 OR5I1 KIF4B CNGA3 H6PD FLNA RSPO2 LRRC8A NOTCH4 SETX JPH2 SMARCD1 ZNF257 CLTCL1 RECQL
UNC5A ID4 CEP126 TRH OR52J3 ABHD8 SPATA31F1 SLITRK2 CLRN2 CLXN IQCN ITPRIPL2 ZNF737 TMPRSS9 KIF26A CLIC2 PCDHB6 NES DENND3 WDR59 RNASEH1 MIA2 RHOC FOXRED1 MYPN
PRAME RPS23 KRT28 PARP3 UBTF MARCHF10 CAND2 FUT3 VPS35 DHX29 CD101 MEMO1 PPP2R2C TRIP12 NIPA2 UBL4B H2BW1 ENGASE ZBTB10 TUBB8 ADH1A CBFA2T2 GPSM1 GJD4 URB1
SOS2 TRAPPC10 LAMA5 CPXM1 WDR82 CDC14B GLOD5 OR2D3 ZNF443 CAMK2A SMR3B EVPL HLA-DQA1 GPX3 TNPO2 NUP188 KRTAP5-10 RAPGEF2 PTCH1 AGGF1 DUSP26 HHIP PPL PIGN CCDC144BP
SVEP1 ZNF624 ZNF175 GOLGB1 DYNC1LI1 ROBO2 DMRTA2 ZNF740 POLG ZNF611 F8 OR1E1 TSPEAR OR4X1 TENM2 FAM234A TBC1D25 SEC14L3 HCAR1 AKAP8 INSYN2B TRPM4 ABRAXAS1 AGAP6 HSPB2
MYO15A DNAH6 PSMD5 EGF NEO1 PCDH12 CDKAL1 PTGR2 ITGAM SYNE1 SIN3A TEX2 RPS9 SERPINB5 WIZ BRI3 LMX1B ZNF732 DOCK1 CD163L1 RPA3 BPHL ADRM1 ASB14 PYCARD
DISC1 HIC2 BLTP3A MMP25 FILIP1 ZNF462 FGF17 REM1 ARHGAP1 ADIPOQ MYO16 HLA-C PLG IGSF3 CER1 NSD3 PUS7L CHD7 DGCR8 PKN1 ZBTB7C ST3GAL3 TRPV3 PPP5C PPM1H
MYH14 CTNNA1 COL4A5 KIF16B GABRA1 CLLU1-AS1 ZNF329 MICAL2 ELOVL2 TKTL2 ZNF514 TRIM51 SLC5A2 YLPM1 N4BP2 MUC5B ZNF827 GOLGA8H PCNT KBTBD6 NPPB SYVN1 RUNX1T1 OR4C12 KRTAP10-7
PFKFB3 CYP21A2 MCCC1 PDXK KDELR1 WDR87 TRANK1 SLC1A7 DPP8 KCND2 ZNF302 SMC4 SLC26A9 KRTAP1-5 KRT81 GTPBP3 FBN2 ARHGEF12 ZBTB45 OCIAD1 AKAP13 IZUMO4 HAUS6 ANK3 COL5A3
HAS2 CCNJL IRS1 CTSC SIRPG TNXB ATIC GPRC5D ATP6V0A1 PAMR1 ZSCAN22 WDR62 TRIO KIF21B VPS26A HERC1 WDFY4 TM4SF5 RSPO4 LMOD1 HCLS1 STYK1 HLA-DQA2 COL12A1 RPL7A
POM121C GABARAPL2 ZNF236 SLC14A2 KLHL42 ZBED4 ARHGDIG HIPK2 ADAM12 HOGA1 ANKEF1 SLC27A1 PRPF40B KANK4 ZFHX4 NAPSA COL27A1 CSRNP1 LRRTM3 METTL3 WNT3A CDC123 GDA LRRN3 EP300
SLC22A16 CFAP46 CCDC85C MSS51 OR2A4 TRIM48 GATA3 KIAA1217 ERG AXDND1 IFT46 SCN10A PLEC ADAM11 SERPINB6 AVIL ZFHX3 CNGA2 GAB3 NDRG4 RAB2A TLN2 TCEA3 CARNS1 TPM3
FAM120A LRP1B MUC7 HYDIN ALPG OR6S1 ALDH3A1 TSC22D4 WRN MYADM NEB RYR1 EVX2 GGTLC2 ENOX2 PLCD1 WHRN SYNGR4 SLC36A2 USPL1 ADGRG1 KRT6B GNE ZNF284 FOSL2
ZSWIM8 NBAS AHNAK GOLGA2 OLFM1 ZCCHC9 TRAPPC9 TP53AIP1 TENM1 SHROOM2 SNX4 TP53 GCAT FMN2 BCL7A NDUFV1 FRS3 SMG6 ZNF600 FAM114A1 CDK11B TULP4 ITPRIP EFHC1 HDGFL1
ERICH6 EFCAB3 DSG2 ELOA2 KIF7 FMN1 OSBPL11 LRRC71 PLXNA4 NEGR1 NDOR1 ROR2 CTCFL POLQ FBXW10 PDE4B HK1 SEZ6L2 TPO SLC30A9 MND1 F2 CECR2 EPB41L4A CC2D2A
PPM1M SHCBP1 ANKRD53 LIM2 ROBO3 SPTBN1 AKR1C4 ZNF512B DDX27 SBF1 ARHGAP42 CDKN2A HEXIM1 CD276 SLC41A2 XDH SPEN FMR1 CORIN ZNF280A PDE4D HSPA8 GCKR MAMDC4 CFI
PLCH1 PMS2P3 AHNAK2 MUC4 TBL3 IL17RE ANKRD26 ATL3 SEH1L TRAF7 SDK1 EFHC2 SLC22A11 ELAPOR1 CD96 DBH TRIOBP ATP13A2 HEG1 MEX3D EEF2K ALDH1A2 PLEKHN1 DOCK6 RBM26
CAPN12 UBE2N RAB1B SLC38A12 SIGLEC1 PROS1 LRRC3 ATP13A4 MADD CNGA4 CACNA1A ATP7A GALNT8 ZNF687 CYP4V2 COL14A1 ATF6 RSL1D1 KRR1 AFTPH GBP7 MMACHC ATG4B CPAP TMEM130
EPHX4 ARHGEF10L GCNT7 EBF3 GRK7 DES BCKDHA MLIP IPO7 KREMEN2 CCDC144A ATP8B2 GDAP1L1 ANK1 CAPRIN1 PWP1 KNL1 AKAP9 ZC3H3 QTRT1 GTF2H4 GPSM2 PARP10 CCDC150 POLR1B
IL10RA SLC26A4 XKR4 ZNF418 TRIM37 STAT5B DVL1 AVPI1 UGT3A2 AKR1C1 BRAF SCAND3 SACS ATAD3B SH3GLB2 DCLK1 GGN RPS6KL1 CAD ZNF311 DSPP SREBF1 KPNA7 LILRA2 DENND4C
CALML6 GDF11 RUSC1 GCC2 PTH1R PEX1 HMMR FOXP1 CDHR2 ABCC2 PDZD8 ZNF671 TCP10L LILRB2 PRNT FZD10 MUC5AC MUC17 ZNF619 ZNF75D KCND3 GRB7 PGC TDRD6 DHX16

Set: HTC-C3
A immortal human thyroid gland-derived cell line cell that has the characteristics: Secretes IL-1,TGFα,KGM-CSF but not thyroglobulin (Cell Line Ontology, CLO_0050946)
